Organism: Sus scrofa
Source: Gene Ontology annotations
Aspect: cellular component
Evidence codes: IBA biological aspect of ancestor; IEA electronic annotation; ISS sequence or structural similarity

Genes annotated directly (2):
- CHGA (chromogranin A): is active in, IBA
- CTSV (cathepsin V): located in, ISS; IEA

Genes annotated directly: located in, IEA (9):
A0A286ZYZ5, A0A287AT48, CLU, DNM1, F1SCC7, F1SCC9, LOC100156325, LOC396685, SERPINA3-2

Further genes annotated to more specific terms (13):
- PENK (proenkephalin)
- ANXA6 (annexin A6)
- ANXA8 (annexin A8)
- SYT1 (synaptotagmin 1)
- SRI (sorcin)
- ANXA7 (annexin A7)
- SLC17A9 (solute carrier family 17 member 9)
- ANXA4 (annexin A4)
- ANXA11 (annexin A11)
- CYB561 (cytochrome b561)
- DBH (dopamine beta-hydroxylase)
- SYT2 (synaptotagmin 2)
- DNAJC5 (DnaJ heat shock protein family (Hsp40) member C5)

GO term: chromaffin granule
Specialized secretory vesicle found in the cells of adrenal glands and various other organs, which is concerned with the synthesis, storage, metabolism, and secretion of epinephrine and norepinephrine.
Identifier: GO:0042583
Parent terms: is a secretory granule
Child terms with annotated genes: chromaffin granule lumen (2); chromaffin granule membrane (12)
